Transcription factor: ETV5 (ETS variant transcription factor 5) (part 5 of 5)
Species: Homo sapiens
Database: UniBind robust binding sites
Method: ChIP-seq peaks with a well-placed motif match, within 1000 bases of a transcription start site; from most of the collection's experiments

Genes with a site, most supported first, continued:
ENSG00000286885 NUP153 ENSG00000272269 KIF13A NHLRC1 TPMT KDM1B DEK RNF144B LNC-LBCS MBOAT1 ENSG00000227803 E2F3 CDKAL1 ENSG00000287404 AL031767.1 NRSN1 DCDC2 MRS2 ALDH5A1 KIAA0319 TDP2 ACOT13 C6orf62 LINC02828
ENSG00000288851 GMNN CARMIL1 AL022170.1 SCGN ENSG00000290217 SLC17A1 TRIM38 H4C1 H4C2 H3C2 ENSG00000234816 H2BC3 H3C3 HFE H4C3 H2BC4 ENSG00000291336 H1-4 ENSG00000291338 H4C4 H3C4 H2AC7 H2BC7 ENSG00000282988
H4C5 H2BC8 H2AC8 H3C6 H2BC9 H2AC10P H2BC10 ENSG00000290789 H4C8 ENSG00000289447 BTN3A2 BTN2A3P BTN2A1 HCG11 HMGN4 LOC105374988 ABT1 ZNF322 LINC00240 GUSBP2 ENSG00000287966 H2BC12 POM121L2 ZNF391 ZNF184
AL021918.5 AL021918.3 LINC01012 H2BC13 H2AC13 ENSG00000217862 H4C11 H4C12 H2BC15 H2AC15 H2AC16 H1-5 ZNF165 AL121944.1 ZSCAN16 AL358933.1 ZSCAN16-AS1 ZKSCAN8 ENSG00000226314 ENSG00000176933 ZSCAN9 ZKSCAN4 ZSCAN26 ENSG00000276302 PGBD1
ZSCAN31 ENSG00000289467 ENSG00000290051 ZKSCAN3 ZSCAN12 ZSCAN23 ENSG00000286819 Z98745.2 SCAND3 SCAND3-AS1 ENSG00000287279 ENSG00000224157 TRIM27 HCG15 GABBR1 HLA-F ENSG00000225864 HLA-F-AS1 ENSG00000227758 ENSG00000273340 AL645939.5 HLA-H ENSG00000230521 MCCD1P1 ENSG00000227262
HLA-K PPP1R11 RNF39 TRIM40 TRIM15 TRIM26 TRIM39 HCG18 ENSG00000270604 RPP21 ENSG00000229068 HLA-E LINC02569 PRR3 GNL1 ABCF1 ENSG00000290047 MRPS18B PPP1R10 ATAT1 DHX16 PPP1R18 NRM MDC1 TUBB
FLOT1 ENSG00000272273 HCG20 GTF2H4 ENSG00000288473 VARS2 MUC22 PSORS1C1 TCF19 HCG27 AL662844.4 ENSG00000228432 HLA-B AL671883.3 ENSG00000230994 MICA ENSG00000288587 HCP5 ENSG00000233902 MICB ENSG00000256851 MCCD1 DDX39B DDX39B-AS1 SNORD84
NFKBIL1 ATP6V1G2 ATP6V1G2-DDX39B LST1 AIF1 APOM C6orf47 CSNK2B GPANK1 ENSG00000263020 LY6G5B LY6G5C ABHD16A ENSG00000204422 LY6G6D ENSG00000255552 DDAH2 CLIC1 SAPCD1 VWA7 VARS1 LSM2 HSPA1A HSPA1L ENSG00000289637
HSPA1B ENSG00000285565 ENSG00000289829 NEU1 SLC44A4 EHMT2-AS1 C2 EHMT2 CFB SKIC2 NELFE WHR1 DXO CYP21A2 ATF6B FKBPL PPT2 PPT2-EGFL8 LOC100507547 ENSG00000285085 MIR6721 AGPAT1 AGER PBX2 GPSM3
ENSG00000225914 TAP2 ENSG00000250264 TAP1 LINC03219 ENSG00000289559 HLA-DMA ENSG00000248993 BRD2 COL11A2 SLC39A7 RNY4P10 RXRB MIR219A1 RING1 ENSG00000288751 HCG25 ENSG00000289975 VPS52 RPS18 B3GALT4 PFDN6 WDR46 MIR6834 RGL2
ENSG00000289100 TAPBP DAXX ENSG00000285064 SMIM40 ENSG00000228285 KIFC1 PHF1 CUTA SYNGAP1 ZBTB9 ENSG00000274259 BAK1 ITPR3 UQCC2 LEMD2 HMGA1 ENSG00000288879 SMIM29 SMIM29-AS1 NUDT3 RPS10 RPS10-NUDT3 SNRPC BLTP3A
TAF11 ZNF76 DEF6 PPARD FANCE RPL10A TEAD3 ARMC12 ENSG00000232909 CLPSL2 LHFPL5 SRPK1 MAPK14 BRPF3 ENSG00000246982 ETV7 ENSG00000224666 KCTD20 PXT1 STK38 SRSF3 CDKN1A DINOL PPIL1 C6orf89
MTCH1 PIM1 RNF8 BTBD9 GLO1 SAYSD1 KIF6 MOCS1 TUBBP9 ENSG00000237947 NFYA OARD1 TREM1 LINC01276 FOXP4 FOXP4-AS1 TFEB TOMM6 USP49 BYSL MED20 ENSG00000288721 CCND3 C6orf132 MRPS10
UBR2 TBCC RPL7L1 PEX39 PTCRA CNPY3 ENSG00000287825 GNMT PEX6 PPP2R5D PPP2R5D-DT KLHDC3 MEA1 RRP36 CUL7 KLC4 PTK7 SRF CUL9 ENSG00000245261 DNPH1 CRIP3 ZNF318 ENSG00000287055 ABCC10
TJAP1 YIPF3 POLR1C XPO5 POLH GTPBP2 MAD2L1BP MRPS18A EXOSC8P1 LOC124901321 LINC03040 TMEM63B MRPL14 SLC29A1 HSP90AB1 SLC35B2 NFKBIE AARS2 SUPT3H RUNX2 ENSG00000271857 ENSG00000225730 CD2AP ENSG00000270761 PTCHD4
AL353138.1 CENPQ MMUT IL17F ENSG00000218363 MCM3 EFHC1 PAQR8 TRAM2 TRAM2-AS1 TMEM14A CILK1 FBXO9 LOC128031835 ELOVL5 GCLC LRRC1 LRRC1-DT TINAG DST BEND6 KIAA1586 ZNF451 PRIM2 LINC00680
LOC101927293 ENSG00000283352 ENSG00000218617 PHF3 SCAT8 ADGRB3 ENSG00000230910 LOC127898563 LMBRD1 COL19A1 ENSG00000237643 SMAP1 B3GAT2 OGFRL1 ENSG00000290002 MTO1 EEF1A1 ENSG00000229862 CD109 COX7A2 CDC50A TMEM30A-DT MYO6 IRAK1BP1 PHIP
AL356776.2 TTK BCKDHB TENT5A LINC02542 IBTK TPBG ENSG00000286875 DOP1A PGM3 RWDD2A PRSS35 SNAP91 CYB5R4 CEP162 KRT18P64 LINC02535 SNX14 SYNCRIP ENSG00000271793 PKMP3 SNHG5 ENSG00000111850 ORC3 RARS2
AKIRIN2 RNGTT ENSG00000280277 ENSG00000289931 SRSF12 UBE2J1 ANKRD6 LYRM2 MDN1 MAP3K7 UFL1 ENSG00000233797 GPR63 NDUFAF4 KLHL32 MMS22L MIR2113HG FBXL4 COQ3 PNISR ENSG00000228506 USP45 CCNC ASCC3 ENSG00000260000
HACE1 ENSG00000271099 LIN28B LIN28B-AS1 ENSG00000290011 RNU6-1106P POPDC1 POPDC1-AS1 POPDC3 PREP ENSG00000286084 PRDM1 ATG5 ENSG00000289020 LINC02532 CD24 MTRES1 BEND3 PDSS2 SCML4 SEC63 OSTM1 SNX3 ENSG00000286562 AFG1L
Z95118.2 ARMC2 SESN1 CEP57L1 CD164 AL359711.2 SMPD2 PPIL6 MICAL1 ZBTB24 ZBTB24-DT FIG4 AK9 ENSG00000286691 WASF1 CDC40 ENSG00000287268 RPS19P5 LOC105377940 CDK19 AMD1 GTF3C6 RPF2 SLC60A2 SLC60A2-DT
ENSG00000229276 REV3L TRAF3IP2-AS1 FYN TUBE1 FAM229B MARCKS MROCKI LINC02880 HDAC2 ENSG00000228624 HS3ST5 FRK NT5DC1 LOC124901385 RWDD1 ENSG00000289304 ZUP1 KPNA5 RFX6 VGLL2 ENSG00000287253 GOPC NUS1 ENSG00000289372
CEP85L ASF1A MCM9 AL137009.1 RNU6-194P TBC1D32 HSF2 SERINC1 PKIB ENSG00000279114 SMPDL3A TPD52L1 HDDC2 HEY2 HEY2-AS1 NCOA7 TRMT11 RNF146 ECHDC1 AL034349.1 LAMA2 ARHGAP18 L3MBTL3 SAMD3 TMEM200A
SMLR1 EPB41L2 AKAP7 MED23 ENPP3 ENPP1 CCN2 LINC01013 ENSG00000280155 MOXD1 STX7 VNN3P SLC18B1 RPS12 SNORD101 TBPL1 LOC128092253 SGK1 Z84486.1 HBS1L LOC124901405 AHI1 AHI1-DT PDE7B-AS1 MTFR2
BCLAF1 LOC124901408 ENSG00000216519 MAP7 MAP7-AS1 MAP3K5 PEX7 IFNGR1 ENSG00000220412 TNFAIP3 ENSG00000237499 ENSG00000226004 ENSG00000229922 PERP ARFGEF3 HEBP2 ENSG00000215878 ENSG00000274594 NHSL1 LOC124900217 CCDC28A CCDC28A-AS1 REPS1 ABRACL HECA
CITED2 ENSG00000234147 ENSG00000236822 VTA1 NMBR ENSG00000237494 ADGRG6 HIVEP2 ENSG00000229017 PEX3 ADAT2 RNA5SP221 FUCA2 PHACTR2 SF3B5 STX11 UTRN EPM2A AL023806.1 FBXO30 EPM2A-DT SHPRH GRM1 RAB32 AL138916.1
AL138916.2 STXBP5-AS1 SASH1 ENSG00000236591 TAB2 ZC3H12D PPIL4 KATNA1 LATS1 LOC645967 PCMT1 LRP11-AS1 ENSG00000216906 RAET1G RAET1K ENSG00000213091 AL355497.2 ULBP3 MTHFD1L AKAP12 ZBTB2 RMND1 DCPH1 RNU6-813P SYNE1-AS1
VIP FBXO5 AL080276.2 MTRF1L RGS17 SCAF8 TIAM2 TFB1M ENSG00000220347 AL355297.2 MIR4466 ARID1B TMEM242 ENSG00000271040 ZDHHC14 SNX9 SYNJ2 SERAC1 GTF2H5 SRP72P2 TMEM181 DYNLT1 EZR AL627422.2 ENSG00000213076
RNU6-293P RSPH3 TAGAP-AS1 WTAP ACAT2 SOD2-OT1 SOD2 MRPL18 TCP1 IGF2R LOC112267977 SLC22A3 LPAL2 AL109933.5 LOC102724087 MAP3K4 MAP3K4-AS1 PACRG PRKN QKI ENSG00000270419 Z97205.1 AL590302.1 SFT2D1 LOC100289495
ENSG00000280057 RPS6KA2 RNASET2 CCR6 AL353747.2 LOC102724220 ENSG00000289838 LINC01558 AFDN FRMD1 AL611929.1 AL606970.1 ENSG00000226445 WDR27 C6orf120 ENSG00000285733 PHF10 AL354892.1 AL354892.2 ERMARD DYNLT2 LINC00574 AL049612.1 LOC101929614 FAM120B
PSMB1 TBP PDCD2 AL731684.1 FAM20C LOC105375118 LOC442497 PDGFA-DT DNAAF5 PRKAR1B SUN1 GET4 ADAP1 COX19 CYP2W1 GPER1 CHLSN ZFAND2A ZFAND2A-DT INTS1 TMEM184A PSMG3 PSMG3-AS1 ELFN1 ELFN1-AS1
MAD1L1 NUDT1 MRM2 ENSG00000286192 LFNG BRAT1 LOC107986760 AMZ1 RN7SKP130 SDK1 AC072054.1 FOXK1 AP5Z1 ENSG00000287541 RNF216P1 RBAK RBAK-RBAKDN WIPI2 TNRC18 AC092171.4 ENSG00000290091 LINC02983 FBXL18 ACTB FSCN1
RNF216 ENSG00000235944 ENSG00000291099 CCZ1 AIMP2 PMS2 EIF2AK1 AC004895.1 USP42 CYTH3 RAC1 GRID2IP INTS15 ZNF853 ZNF316 ZNF12 ENSG00000290835 CCZ1B MIOS ENSG00000272894 RPA3 UMAD1 ENSG00000283549 GLCCI1 NXPH1
COXFA4 AC007029.1 PHF14 THSD7A TMEM106B ARL4A ETV1 AGR2 LOC105375170 AHR LOC101927609 ENSG00000283321 LINC02889 SNX13 ENSG00000279048 POLR1F ITGB8 SP4 ENSG00000290069 RAPGEF5 ENSG00000105889 TOMM7 ENSG00000286703 SNHG26 HYCC1
NUP42 IGF2BP3 RPS2P32 TRA2A CCDC126 PALS2 GSDME OSBPL3 SPMIP4 LOC100506236 ENSG00000289053 CBX3 HNRNPA2B1 SNX10 SKAP2 HOXA1 HOTAIRM1 ENSG00000276528 ENSG00000253552 HOXA4 HOXA5 HOXA6 HOXA10 HOXA10-HOXA9 HOXA11
HOXA11-AS ENSG00000273961 ENSG00000278020 ENSG00000243766 ENSG00000276609 ENSG00000278708 ENSG00000277553 ENSG00000286478 HIBADH TAX1BP1 TAX1BP1-AS1 CREB5 CPVL CHN2 AC004593.2 ENSG00000235669 ENSG00000225264 DPY19L2P3 WIPF3 ENSG00000227014 FKBP14 ZNRF2 NOD1 GGCT ENSG00000196295
ENSG00000244480 AC005154.4 TRPC6P10 GARS1 MINDY4 AC018637.1 LSM5 AVL9 ENSG00000237004 KBTBD2 RP9P FKBP9 NT5C3A BBS9 ENSG00000228015 BMPER RN7SL132P DPY19L1 HERPUD2 HERPUD2-AS1 SEPTIN7 SEPTIN7-DT ENSG00000270889 AC083864.1 MATCAP2
ANLN ELMO1 EPDR1 STARD3NL TRGV9 VPS41 POU6F2-AS1 YAE1-DT YAE1 RALA AC004837.4 ENSG00000188185 ENSG00000226220 CDK13 ENSG00000259826 MPLKIP SUGCT INHBA ENSG00000290065 C7orf25 PSMA2 MRPL32 ENSG00000256646 COA1 BLVRA
URGCP URGCP-MRPS24 UBE2D4 POLR2J4 ENSG00000273432 ENSG00000290872 LINC00957 ENSG00000285596 ENSG00000290758 DBNL ENSG00000288746 PGAM2 POLM GCK YKT6 NUDCD3 DDX56 TMED4 AC004938.2 OGDH ZMIZ2 PPIA H2AZ2 PURB AC004854.2
MYO1G CCM2 FASTKD4 ADCY1 SEPTIN7P2 ENSG00000291208 IGFBP3 LINC03211 TNS3 HUS1 C7orf57 UPP1 DDC COBL SEC61G SEC61G-DT ENSG00000218586 EGFR EGFR-AS1 ENSG00000280890 LANCL2 VOPP1 AC099681.2 FKBP9P1 ENSG00000237799
ZNF713 ENSG00000249773 MRPS17 NIPSNAP2 CCT6A PSPH SUMF2 PHKG1 CHCHD2 ZNF680 BNIP3P11 ZNF138 ZNF273 AC073210.3 ERV3-1 ENSG00000239985 CCT6A3P ENSG00000289108 ENSG00000282381 ZNF92 CCT6P1 LINC03006 CCT6A2P ENSG00000272693 VKORC1L1
GUSB ASL CRCP ENSG00000290090 LINC00174 LINC03011 RABGEF1P1 ENSG00000177418 KCTD7 ENSG00000284461 LOC100996437 ENSG00000289015 RABGEF1 AC027644.3 GTF2IRD1P1 TMEM248 SBDS ENSG00000291153 PMS2P4 AUTS2 CT66 SBDSP1 POM121 ENSG00000289042 PMS2P7
STAG3L3 GTF2IP4 SPDYE10 NSUN5 FZD9 BAZ1B BCL7B AC005089.1 BUD23 DNAJC30 STX1A RN7SL265P ENSG00000225969 ABHD11 CLDN4 METTL27 ELN-AS1 LIMK1 EIF4H RFC2 GTF2IRD1 GTF2I ENSG00000277072 ENSG00000289346 ENSG00000290833
RCC1L GTF2IRD2B POM121C ENSG00000242073 PMS2P3 HIP1 RHBDD2 POR MIR4651 TMEM120A STYXL1 MDH2 ENSG00000290729 SRRM3 HSPB1 ENSG00000289059 YWHAG DTX2 LINC03009 POMZP3 GSAP ENSG00000273341 PTPN12 RSBN1L APTR
PHTF2 TMEM60 MAGI2-AS3 GNAI1 AC003988.1 DMTF1 DMTF1-AS1 TMEM243 CROT TP53TG1 ENSG00000273623 ENSG00000276185 ABCB1 DBF4 SLC25A40 ADAM22 STEAP1 STEAP2-AS1 STEAP2 CFAP69 ENSG00000289836 ENSG00000105793 ENSG00000280440 CLDN12 ENSG00000273299
MTERF1 LOC112267986 AKAP9 CYP51A1 CYP51A1-AS1 LRRD1 ANKIB1 KRIT1 ENSG00000285953 ENSG00000289027 GATAD1 TMBIM7P PEX1 RBM48 CDK6 VPS50 COL1A2 CASD1 SGCE PEG10 PPP1R9A ENSG00000231170 SLC25A13 RNU6-532P SEM1
DLX6 DLX5 SDHAF3 ASNS CCZ1P1 ENSG00000284707 TECPR1 ARPC1A ENSG00000284292 LOC105375421 ARPC1B PDAP1 BUD31 PTCD1 CPSF4 ATP5MF ATP5MF-PTCD1 ZNF394 ZKSCAN5 ZBED8L ZNF655 ENSG00000272647 ZSCAN25 CYP3A5 CYP3A51P
TRIM4 GJC3 AC004522.3 AZGP1 AZGP1P1 LOC100128334 LOC105375423 ZKSCAN1 ZSCAN21 ZNF3 COPS6 MCM7 AP4M1 LAMTOR4 ENSG00000288976 TRAPPC14 CASTOR3P PMS2P1 ENSG00000272752 ENSG00000290682 AC005071.1 ENSG00000289690 ENSG00000289691 ZCWPW1 MEPCE
PPP1R35 PPP1R35-AS1 SPACDR TSC22D4 NYAP1 AC092849.3 ENSG00000225807 ENSG00000184414 ENSG00000289886 SAP25 LRCH4 FBXO24 PCOLCE TFR2 GNB2 GIGYF1 POP7 EPO EPHB4 SLC12A9 SLC12A9-AS1 SRRT ACHE MUC3A MUC12-AS1
TRIM56 SERPINE1 MOGAT3 PLOD3 ZNHIT1 CLDN15 FIS1 AZGP1P2 LNCPRESS1 IFT22 COL26A1 CUX1 SH2B2 PRKRIP1 ENSG00000290830 ORAI2 AC073517.1 ALKBH4 LRWD1 MIR5090 POLR2J POLR2J3-UPK3BL2 POLR2J3 RASA4 FAM185A
AC105052.5 FBXL13 ARMC10 NAPEPLD ENSG00000236848 ENSG00000289956 PMPCB DNAJC2 PSMC2 ENSG00000235354 SLC26A5 RELN ORC5 ENSG00000228393 SRPK2 PUS7 RINT1 ATXN7L1 SYPL1 NAMPT NAMPT-AS1 PRKAR2B HBP1 BCAP29 AC004839.2
CBLL1 CBLL1-AS1 NRCAM PNPLA8 DNAJB9 THAP5 DOCK4 ZNF277 IFRD1 LOC128031837 ENSG00000288640 TMEM168 SAMTOR SMIM30 ENSG00000289630 TES ENSG00000279086 CAV2 CAV2-DT MET CAPZA2 ENSG00000213050 ENSG00000287829 LSM8 TSPAN12
ING3 FAM3C AASS FEZF1 FEZF1-AS1 CADPS2 IQUB NDUFA5 WASL WASL-DT HYAL4 POT1 ENSG00000224897 GRM8 ZNF800 GCC1 SND1 ENSG00000240790 ENSG00000289434 IMPDH1 ENSG00000228700 HILPDA HILPDA-AS1 ENSG00000273184 METTL2B
ENSG00000273270 GARIN1A CALU OPN1SW CCDC136 FLNC ATP6V1F FLNC-AS1 IRF5 TNPO3 TPI1P2 SMO AHCYL2 STRIP2 LOC105375501 ENSG00000290319 ZC3HC1 KLHDC10 TMEM209 SSMEM1 CPA1 CEP41 COPG2 AC234644.2 LINC-PINT
MKLN1 MKLN1-AS CHCHD3 RNU6-92P EXOC4 SLC35B4 ENSG00000273297 AKR1B1 AKR1B10 BPGM CALD1 AGBL3 CYREN AC083862.3 WDR91 STRA8 CNOT4 NUP205 STMP1 SLC13A4 MTPN CREB3L2 TRIM24 KIAA1549 ZC3HAV1L
ZC3HAV1 IFT56 UBN2 LUC7L2 AC083880.1 TBXAS1 HIPK2 PARP12 KDM7A KDM7A-DT RNU1-58P SLC37A3 RAB19 MKRN1 NDUFB2 NDUFB2-AS1 BRAF MRPS33 TMEM178B AGK AGK-DT DENND11 SSBP1 WEE2-AS1 TRBV8-1
TRBV5-3 GSTK1 TMEM139 ENSG00000231840 CASP2 ZYX FAM131B-AS2 EPHA1 EPHA1-AS1 TCAF1 TPK1 CUL1 AC005229.4 EZH2 ENSG00000286171 AC073140.2 RNY4 RNY1 GHET1 PDIA4 ZNF786 ZNF398 ZNF425 RN7SL521P ENSG00000239719
ZNF212 ZNF783 ZNF777 ZNF746 ZNF767P KRABD3 ATP6V0E2 ATP6V0E2-AS1 ACTR3C LRRC61 ENSG00000188707 RARRES2 ZNF775 LOC728743 NOS3 CDK5 SLC4A2 AC010973.2 TMUB1 AGAP3 GBX1 ABCF2 ABCF2-H2BK1 CHPF2 SMARCD3
AC005486.1 NUB1 WDR86 WDR86-AS1 RHEB PRKAG2 ENSG00000239911 KMT2C FABP5P3 CCT8L1P LINC01003 XRCC2 ACTR3B ENSG00000289146 ENSG00000214106 PAXIP1 PAXIP1-DT LOC105375594 CNPY1 AC008060.2 RBM33 RBM33-DT AC009403.2 SHH LMBR1
NOM1 UBE3C DNAJB6 ENSG00000233038 ENSG00000225365 LINC01022 MIR5707 NCAPG2 ESYT2 ZNF596 ENSG00000223508 AC004908.2 AC136777.1 FBXO25 ENSG00000279852 TDRP ERICH1 CLN8 KBTBD11-OT1 MCPH1 MCPH1-DT AGPAT5 ENSG00000249898 LOC124901872 DEFB1
ENSG00000284728 FAM66B FAM86B3P ENSG00000291048 PRAG1 LINC02950 CLDN23 ENSG00000254367 MFHAS1 ERI1 ENSG00000248538 TNKS MSRA ENSG00000260093 AC034111.2 ENSG00000253695 PINX1 MTMR9 AF131216.4 FAM167A NEIL2 FDFT1 AC069185.1 CTSB ENSG00000284610
ENSG00000290829 FAM86B1 AC145124.1 FAM86B2 ENSG00000284746 LOC729732 ENSG00000284613 LONRF1 TRMT9B DLC1 FGF20 MICU3 ENSG00000289225 ZDHHC2 VPS37A CNOT7 FGL1 ENSG00000254054 PCM1 ASAH1 ENSG00000245281 NAT1 PSD3 SH2D4A CSGALNACT1
INTS10 ATP6V1B2 LZTS1 XPO7 NPM2 FHIP2B HR HRURF BMP1 POLR3D MIR320A PIWIL2 ENSG00000254064 SLC39A14 PPP3CC PDLIM2 ENSG00000248235 CCAR2 BIN3 ENSG00000253125 RHOBTB2 TNFRSF10B TNFRSF10B-AS1 CHILL1 TNFRSF10D
TNFRSF10A TNFRSF10A-DT CHMP7 R3HCC1 LOXL2 ENTPD4 ENSG00000253390 SLC25A37 NKX3-1 ADAM28 AC107373.3 DOCK5 ENSG00000287185 MIR6876 KCTD9 CDCA2 PPP2R2A BNIP3L SDAD1P1 AC011726.3 DPYSL2 ADRA1A TRIM35 PTK2B CHRNA2
EPHX2 CLU CCDC25 RNU6-1276P PBK LOC100130612 ELP3 ZNF395 FBXO16 EXTL3 EXTL3-AS1 INTS9 HMBOX1 KIF13B DUSP4 ENSG00000285601 MIR3148 SARAF AC044849.1 LEPROTL1 ENSG00000289334 GTF2E2 UBXN8 PPP2CB NRG1
POFUT3 MAK16 TTI2 SNORD13 RN7SL621P AC124067.4 AC137579.2 ZNF703 ERLIN2 LOC102723701 PLPBP BRF2 RAB11FIP1 EIF4EBP1 AP006545.3 ASH2L STAR RNU6-323P BAG4 LSM1 DDHD2 AC084024.4 PLPP5 NSD3 AC087623.2
LETM2 AC087623.3 FGFR1 AC069120.1 AC016813.1 TACC1 PLEKHA2 ADAM9 TM2D2 TCIM GOLGA7 KRT18P37 GINS4 GPAT4 ENSG00000253133 AP3M2 AC103724.3 IKBKB IKBKB-DT POLB SLC20A2 SMIM19 AC103843.1 THAP1 ENSG00000286837
RNF170 HOOK3 MIR4469 FNTA POMK HGSNAT ENSG00000276685 SPIDR ENSG00000290028 ENSG00000253330 CEBPD MCM4 PRKDC UBE2V2 ENSG00000286878 SNAI2 ENSG00000288761 SNTG1 ENSG00000289095 AC064807.2 AC064807.3 RB1CC1 ENSG00000288818 OPRK1 ATP6V1H
RGS20 TCEA1 LYPLA1 XKR4 XKR4-AS1 TGS1 TMEM68 LYN RPS20 SNORD54 ENSG00000253603 SDR16C6P BPNT2 ENSG00000253821 AC104051.1 LINC01602 UBXN2B NSMAF CA8 RAB2A ENSG00000251396 CHD7 ASPH MIR4470 NKAIN3
ENSG00000285971 TTPA YTHDF3 ENSG00000270673 MIR124-2 CYP7B1 AC104232.3 LINC00251 ARMC1 MTFR1 AC084082.1 RRS1 RRS1-DT ADHFE1 ENSG00000285791 AC009879.4 VXN MYBL1 VCPIP1 C8orf44-SGK3 ENSG00000245910 PPP1R42 CSPP1 COPS5 ARFGEF1
NCOA2 LACTB2 XKR9 ENSG00000285579 TERF1 RDH10 RPL7 RDH10-AS1 AC111149.2 STAU2 ELOC TMEM70 GDAP1 AC103952.1 CRISPLD1 HNF4G PEX2 ENSG00000288756 AC062004.1 ZC2HC1A ENSG00000286675 IL7 ENSG00000285744 HEY1 LINC01607
LOC124901966 MRPS28 TPD52 MIR5708 ZBTB10 AC009812.1 ZNF704 AC012533.1 FABP5 IMPA1 ZFAND1 CHMP4C SNX16 LINC02235 LRRCC1 E2F5 AC011773.1 ENSG00000260493 RBIS CA13 ENSG00000258256 CA2 ENSG00000253549 WWP1 RMDN1
CPNE3 RIPK2 PARAIL OSGIN2 NBN DECR1 TMEM64 LOC124906712 PIP4P2 OTUD6B OTUD6B-AS1 TRIQK CIBAR1 CIBAR1-DT RBM12B RBM12B-DT RBM12B-AS1 TMEM67 PDP1 MIR378D2HG MIR378D2 VIRMA VIRMA-DT ESRP1 ENSG00000261437
DPY19L4 INTS8 NDUFAF6 CCNE2 TP53INP1 PLEKHF2 CFAP418 CFAP418-AS1 UQCRB UQCRB-AS1 MTERF3 PTDSS1 SDC2 MTDH AP002982.2 LAPTM4B RPL30 ENSG00000288752 NIPAL2 STK3 OSR2 VPS13B VPS13B-DT COX6C AC105328.1
FBXO43 POLR2K RNF19A AP000424.2 PABPC1 YWHAZ SLEAR ENSG00000253395 ENSG00000202360 NACA4P RRM2B ENSG00000246263 ENSG00000253633 LOC101927245 ENSG00000250684 AZIN1 ENSG00000253320 ENSG00000289653 ATP6V1C1 AP003550.1 FZD6 LOC105369147 CTHRC1 SLC25A32 DCAF13
ENSG00000251003 OXR1 ENSG00000253582 EIF3E NUDCD1 ENY2 EBAG9 EBAG9UORF SYBU ENSG00000248050 CSMD3 AC055788.1 EIF3H UTP23 RAD21 RAD21-AS1 MIR3610 MED30 EXT1 SAMD12 ENSG00000281641 TNFRSF11B MAL2 ENPP2 TAF2
AP005717.2 DSCC1 MTBP MRPL13 ENSG00000253819 AC016405.2 ZHX2 ENSG00000272384 DERL1 TBC1D31 AC068228.3 SACK1A ENSG00000253258 C8orf76 ATAD2 FBXO32 FAM91A1 LOC101927588 TYW2 RNF139 RNF139-DT NDUFB9 TATDN1 MTSS1 LOC105375743
ZNF572 NSMCE2 WASHC5 TRIB1 ENSG00000253111 LINC02964 LRATD2 ENSG00000253438 PCAT2 CCAT2 MYC CASC11 PVT1 MIR1204 AC100822.1 ENSG00000254275 CYRIB ENSG00000253720 LOC124902026 ASAP1 EFR3A DNAAF11 TMEM71 PHF20L1 NDRG1
ZFAT AC083843.2 ENSG00000289405 KHDRBS3 AC040914.1 LINC02055 ENSG00000289741 TRAPPC9 CHRAC1 ENSG00000279766 ENSG00000280326 PTK2 ENSG00000253266 DENND3-AS1 DENND3 SLC45A4 TSNARE1 AC134682.1 LOC101928087 ENSG00000289411 JRK THEM6 LNCOC1 LYPD2 ENSG00000253196
LYNX1 LYNX1-SLURP2 LY6D AC083841.2 LY6E ENSG00000247317 ENSG00000291308 LY6S-AS1 LY6S ENSG00000250115 ZFP41 ENSG00000264668 GLI4 MINCR ZNF696 ENSG00000272172 TOP1MT RHPN1 RHPN1-AS1 MAFA ZC3H3 RN7SKP175 AC067930.8 GSDMD LOC100310756
EEF1D TIGD5 PYCR3 GFUS ENSG00000254812 ZNF623 ENSG00000181135 AC105219.2 SACK1H IQANK1 MIR4664 ENSG00000254973 SCRIB PUF60 ENSG00000287222 EPPK1 PLEC PARP10 GRINA EXOSC4 AC109322.1 ENSG00000290230 GPAA1 SHARPIN MAF1
HGH1 MROH1 FBXL6 SLC52A2 ADCK5 CPSF1 AC233992.3 VPS28 TONSL KIFC2 PPP1R16A SLC33A2 AC084125.4 RECQL4 LRRC14 C8orf82 ZNF251 ZNF34 RPL8 MIR6850 ZNF517 ZNF7 COMMD5 ZNF250 ZNF16
ZNF252P-AS1 ZNF252P C8orf33 DDX11L5 DOCK8 KANK1 SMARCA2 PUM3 ENSG00000289552 RFX3 ENSG00000232104 ENSG00000288963 PLPP6 SPATA6L CDC37L1 CDC37L1-DT AK3 AL353151.2 MIR101-2 AL158147.1 JAK2 INSL6 PLGRKT RIC1 INCR1
ERMP1 UHRF2 GLDC MAHAC AL354707.1 DMAC1 LURAP1L-AS1 AL161449.2 MPDZ AL162386.2 NFIB ZDHHC21 FREM1 RNU6-559P TTC39B PSIP1 CCDC171 CNTLN SAXO1 RRAGA HAUS6 DENND4C RPS6 ACER2 AL391834.3
AL591222.1 MLLT3 KLHL9 AL353732.1 MTAP ENSG00000264545 TUBB8P1 CDKN2A CDKN2B-AS1 AL449423.1 ENSG00000277653 LOC105375992 AL451137.2 CAAP1 IFT74 PLAA C9orf72 ACO1 RIGI TOPORS TZMP1 ENSG00000288684 NDUFB6 APTX DNAJA1
SMU1 SPINK4 CHMP5 BAG1 NFX1 AQP7 LOC105376020 NOL6 SUGT1P1 ANKRD18B ENSG00000231991 AL356489.1 TRBV29OR9-2 UBE2R2-AS1 SNORD121B UBAP2 RN7SKP114 ENSG00000288949 DCAF12 NUDT2 KIF24 MYORG DNAI1 FAM219A RPP25L
DCTN3 SIGMAR1 GALT ENSG00000258728 IL11RA LOC730098 AL162231.2 ENSG00000261215 ENSG00000288583 DNAJB5 DNAJB5-DT VCP PIGO PIGO-AS1 STOML2 ATOSB UNC13B RUSC2 CIMIP2B ENSG00000288586 CCDC107 RMRP ARHGEF39 CREB3 TLN1
MIR6853 GBA2 RGP1 AL133410.2 AL133410.1 SPAG8 TMEM8B FAM221B ENSG00000285645 RECK GLIPR2 CLTA MELK ZCCHC7 LOC105376034 ZBTB5 POLR1E AL513165.1 TOMM5 ENSG00000256966 TRMT10B EXOSC3 DCAF10 SLC25A51 SHB
ALDH1B1 ENSG00000291061 ENSG00000176007 ENSG00000243085 ENSG00000180071 ENSG00000204860 ENSG00000237557 ENSG00000237846 ENSG00000284116 FRG1HP BX255923.1 PGM5P2 LOC105376060 ENSG00000236816 RNU6-599P RNA5SP283 LINC01410 AL512625.3 ENSG00000232815 ENSG00000172014 ZNG1E ANKRD20A3P ENSG00000290971 ZNF658 ENSG00000276386
LINC01506 FXN TJP2 ENTREP1 MAMDC2-AS1 SMC5 ENSG00000268364 KLF9 ENSG00000289159 TRPM3 ABHD17B C9orf85 ZFAND5 ENSG00000288865 LOC101927234 TRPM6 C9orf40 ENSG00000203321 CARNMT1 NMRK1 OSTF1 RFK GCNT1 PRUNE2 VPS13A
VPS13A-AS1 GNA14 GNAQ PSAT1 FRMD3-AS1 FRMD3 IDNK UBQLN1 UBQLN1-AS1 KIF27 QNG1 AL353743.2 KIF27P2 NAA35 ISCA1 TUT7 GAS1RR DAPK1 CTSL ENSG00000287750 SPIN1 LOC124902204 CKS2 SECISBP2 ENSG00000285907
ENSG00000289123 NFIL3 ENSG00000233081 SPTLC1 PRSS47P IARS1 CENPP NOL8 IPPK BICD2 ANKRD19P LOC101929748 ENSG00000288271 ZNF484 FGD3 SUSD3 CARD19 LOC101927993 WNK2 AL583839.1 ENSG00000289031 PTPDC1 MIRLET7A1HG MIRLET7F1 MIRLET7A1
ZNF169 LINC02603 SLC71A2 PCAT7 AOPEP AL157936.1 AL807757.2 ENSG00000158169 PTCH1 ERCC6L2-AS1 ERCC6L2 LOC158434 RNU6-1160P SLC35D2 ZNF367 AL133477.2 AL133477.3 HABP4 CDC14B PRXL2C ZNF510 ZNF782 SLC71A3P CTSV AL590705.1
ENSG00000254483 SUGT1P4-STRA6LP TDRD7 AL512590.3 TMOD1 TSTD2 NCBP1 FOXE1 PTCSC2 TRMO AL499604.1 ANP32B NANS TRIM14 ENSG00000224001 TBC1D2 ANKS6 TGFBR1 SEC61B ALG2 AL359710.1 NR4A3 STX17 ENSG00000255145 ERP44
INVS TEX10 MSANTD3 TMEFF1 PLPPR1 ENSG00000230328 ZNF189 MRPL50 RNF20 PGAP4 SMC2 NIPSNAP3B CT70 SLC44A1 FKTN FKTN-AS1 ENSG00000279609 RAD23B KLF4 CTNNAL1 TMEM245 EPB41L4B C9orf152 TXN ECPAS
LRRC37A5P DNAJC25 DNAJC25-GNG10 UGCG SUSD1 ENSG00000225513 PTBP3 KIAA1958 ENSG00000230185 ENSG00000250068 INIP SNX30 SNX30-DT ZNF883 ENSG00000291094 ZFP37 FKBP15 SLC31A1 PRPF4 CDC26 RNF183 WDR31 BSPRY HDHD3 ALAD
POLE3 C9orf43 RGS3 ENSG00000227482 KIF12 ORM2 AKNA AL138895.1 WHRN TMEM268 TEX48 CDK5RAP2 MEGF9 FBXW2 B3GALT9 PSMD5 PHF19 TRAF1 C5 CNTRL RAB14 GSN AL513122.2 STOM LOC102723324
DAB2IP NDUFA8 MORN5 RBM18 MRRF PDCL ZBTB6 ZBTB26 STRBP DENND1A NEK6 LOC613206 PSMB7 NR5A1 MIR181A2HG NR6A1 OLFML2A WDR38 RPL35 ARPC5L ENSG00000289285 GOLGA1 SCAI ENSG00000235332 RABEPK
HSPA5 HSPA5-DT GAPVD1 MAPKAP1 ENSG00000229582 PBX3 MVB12B LMX1B LMX1B-DT ZBTB43 ZBTB34 ANGPTL2 ZNF79 LRSAM1 RPL12 NIBAN2 STXBP1 CFAP157 TTC16 PTRH1 SH2D3C CDK9 MIR3960 MIR2861 FPGS
AK1 ST6GALNAC6 ST6GALNAC4 PIP5KL1 DPM2 EEIG1 SLC25A25 NAIF1 ENSG00000234771 PTGES2 PTGES2-DT LCN2 BBLN CIZ1 DNM1 MIR3154 GOLGA2 SWI5 TRUB2 COQ4 SLC27A4 URM1 CERCAM ODF2 GLE1
SPTAN1 LOC101929270 DYNC2I2 SET ENSG00000234705 PKN3 ZDHHC12 ENSG00000223478 ZER1 TBC1D13 ENDOG SPOUT1 LRRC8A KYAT1 PHYHD1 ENSG00000251184 SH3GLB2 DOLPP1 AL592211.2 CRAT PTPA AL161785.2 ENSG00000204055 ENSG00000224307 AL353803.5
LINC01503 AL353803.2 LOC124900275 ASB6 UBE2V1P4 TOR1B TOR1A C9orf78 USP20 ENSG00000224988 ENSG00000288924 FNBP1 GPR107 ENSG00000289226 NCS1 ASS1 FUBP3 ABL1 LOC128092248 QRFP FIBCD1 AIF1L NUP214 FAM78A PRRC2B
AL358781.1 UCK1 PRRT1B MED27 SETX TTF1 CFAP77 BARHL1 GTF3C4 DDX31 AL445645.1 TSC1 GFI1B MIR548AW GTF3C5 LOC105376306 CEL SURF6 MED22 RPL7A SNORD36A SNORD36B SNORD24 SNORD36C SURF1
SURF2 SURF4 STKLD1 REXO4 ADAMTS13 CACFD1 SLC2A6 ADAMTSL2 SARDH VAV2 BRD3OS RNU6ATAC LINC02247 RXRA LINC02907 PPP1R26 MRPS2 PIERCE1 LOC101928525 SOHLH1 CAMSAP1 ENSG00000238058 UBAC1 NACC2 LINC02846
TMEM250 QSOX2 GPSM1 DKFZP434A062 DNLZ CARD9 ENSG00000289701 SNAPC4 PMPCA ENTR1 INPP5E SEC16A C9orf163 NOTCH1 NALT1 MIR4674 LINC01451 EGFL7 AGPAT2 DIPK1B SNHG7 LCN10 LCN8 LCN15 ENSG00000273066
RABL6 PHPT1 ENSG00000288873 MAMDC4 EDF1 TRAF2 MIR4479 AL807752.5 FBXW5 C8G LCNL1 ENSG00000148362 CLIC3 ABCA2 LINC02908 FUT7 NPDC1 AL807752.2 AL807752.3 SAPCD2 UAP1L1 MAN1B1 MAN1B1-DT GRIN1 TPRN
TMEM203 NDOR1 CYSRT1 SLC34A3 TUBB4B CIMIP2A STPG3 NELFB TOR4A BX255925.4 EXD3 NOXA1 ENTPD8 NSMF PNPLA7 MRPL41 DPH7 ZMYND19 EHMT1 ARRDC1-AS1 ENSG00000255585 PLCXD1 LINC00685 SLC25A6 P2RY8
AKAP17A CD99 GYG2 ARSD ARSL ARSF STS PUDP MIR4767 PNPLA4 TBL1X WWC3 ENSG00000225076 CLCN4 HCCS HCCS-DT MSL3 ENSG00000282840 ENSG00000289959 TCEANC OFD1 TRAPPC2 GEMIN8 MOSPD2 FANCB
CLTRN ENSG00000285602 CA5BP1 ZRSR2 AP1S2 LOC100132857 CTPS2 SYAP1 TXLNG RBBP7 SCML1 SCML2 CDKL5 PPEF1 PHKA2 ENSG00000286724 PDHA1 SH3KBP1 BCLAF3 MAP7D2 EIF1AX RPS6KA3 AL807740.1 MBTPS2 SMS
CYTH1P1 PRDX4 SAT1 SAT1-DT LOC127933115 CXorf58 APOO KLHL15 EIF2S3 ZFX ZFX-AS1 PCYT1B POLA1 ENSG00000228933 GK ENSG00000231542 TAB3 RPGR AL592164.2 ENSG00000289570 BCOR LINC03099 ATP6AP2 CXorf38 MED14
ENSG00000234636 AC092268.2 USP9X DDX3X MAOB FUNDC1 KDM6A ENSG00000270069 ENSG00000231566 KRABD4 ZNF674-AS1 ZNF674 CHST7 RP2 JADE3 ENSG00000288759 NDUFB11 RBM10 UBA1 CDK16 USP11 ZNF41 ENSG00000196741 TIMP1 SYN1
UXT UXT-AS1 ZNF81 ZNF182 SPACA5 SLC38A5 FTSJ1 TBC1D25 RBM3 AC115618.1 WAS SUV39H1 AC231533.1 GLOD5 HDAC6 PCSK1N PQBP1 TIMM17B SLC35A2 PIM2 OTUD5 RNU6-722P ENSG00000288908 TFE3 CCDC120
WDR45 ENSG00000288053 GPKOW MAGIX PRICKLE3 SYP-AS1 SYP CCDC22 ENSG00000230216 PPP1R3F ENSG00000286181 ENSG00000290184 CPSF1P2 MAGED1 TSPYL2 KANTR AL591212.1 KDM5C SMC1A RIBC1 HSD17B10 HUWE1 PHF8 FAM120C TSR2
GNL3L MAGED2 TRO PFKFB1 APEX2 VCF2 RRAGB UBQLN2 SPIN3 SPIN2B AL022157.1 FAAH2 SPIN4 LINC01278 AMER1 AL356317.2 ZC4H2 ZC3H12B LAS1L OPHN1 YIPF6 ENSG00000289038 EFNB1 PJA1 NALF2
EDA AL158141.1 IGBP1 KIF4A PDZD11 SNX12 FOXO4 MED12 NONO RHOG2P TAF1 OGT PIN4 ERCC6L RPS4X HDAC8 ENSG00000285547 RN7SL648P RLIM UPRT ABCB7 ENSG00000215105 PBDC1 MAGEE1 ATRX
COX7B PGK1 ATP7A ENSG00000248503 TAF9B BRWD3 LOC124905202 CHM TSPAN6 CSTF2 TRMT2B CENPI TIMM8A BTK RPL36A RPL36A-HNRNPH2 GLA HNRNPH2 ZMAT1 ARMCX5 ARMCX5-GPRASP2 AL035427.1 AL035427.2 BEX1 TCEAL8
LL0XNC01-250H12.3 TCEAL1 MORF4L2 ENSG00000231154 ZCCHC18 SLC25A53 FAM199X SERPINA7 RADX RNF128 RIPPLY1 DNAAF6 NUP62CL PRPS1 TSC22D3 ENSG00000225728 PSMD10 ATG4A NXT2 ENSG00000237319 TMEM164 AMMECR1 ALG13 PLS3 SLC6A14
WDR44 LINC01285 LONRF3 PGRMC1 SLC25A5 SLC25A5-AS1 STEEP1 UBE2A NKRF ENSG00000289864 SEPTIN6 ENSG00000279601 RPL39 LOC107985694 UPF3B RNF113A NDUFA1 ENSG00000282933 NKAP ENSG00000101883 NKAPP1 ZBTB33 LAMP2 CUL4B MCTS1
C1GALT1C1 THOC2 MEMO1P4 XIAP STAG2 ENSG00000232412 OCRL ZDHHC9 UTP14A BCORL1 AIFM1 AL139234.1 RAB33A ZNF280C SLC25A14 RBMX2 ENSG00000238188 ENOX2 FIRRE STK26 RAP2C RAP2C-AS1 MBNL3 GPC3 ENSG00000232068
PHF6 PABIR3 PABIR2 MOSPD1 RTL8C SMIM10L2B ZNF449 ZNF75D MMGT1 SLC9A6 HTATSF1 RBMX ENSG00000291054 ATP11C FMR1 FMR1-AS1 ENSG00000274086 EOLA1 ENSG00000241489 EOLA1-DT TMEM185A EOLA2 EOLA2-DT MTMR1 VMA21
AF274853.1 GABRE NSDHL CETN2 ZNF185 LOC124905237 ENSG00000063587 TREX2 HAUS7 ENSG00000224963 ENSG00000260081 CCNQ DUSP9 BCAP31 ABCD1 PLXNB3 ENSG00000232725 IDH3G SSR4 ARHGAP4 HCFC1 IRAK1 MIR718 MECP2 FLNA
AC245140.3 RPL10 AC245140.2 DNASE1L1 TAFAZZIN LAGE3 UBL4A SLC10A3 FAM3A IKBKG G6PD DKC1 MPP1 FUNDC2 CMC4 BRCC3 MTCP1 SPRY3 TMLHE VAMP7 RPS4Y1 AC006040.1 PRKY ENSG00000289826 GYG2P1
ENSG00000114374 DDX3Y TMSB4Y ENSG00000290853 NLGN4Y TTTY14 TXLNGY BCORP1 KDM5D KDM5D-DT EIF1AY TTTY10
